# cellular polysaccharide catabolic process

Organism: Homo sapiens
Source: Harmonizome dataset GO Biological Process Annotations 2015
Set type: biological process

The chemical reactions and pathways resulting in the breakdown of polysaccharides, polymers of many (typically more than 10) monosaccharide residues linked glycosidically, as carried out by individual cells. (Gene Ontology, GO_0044247)

Genes (19):
ADRB1, AGL, CPS1, G6PC1, GAA, GYG1, GYG2, MANBA, MGAM, PGM1, PGM2, PHKA1, PHKA2, PHKB, PHKG1, PHKG2, PYGB, PYGL, PYGM

Link: http://amigo.geneontology.org/amigo/term/GO:0044247
